Curated Gene Ontology annotations of one organism
Evidence codes: IDA direct assay; IPI physical interaction

protein homotrimerization (biological process, GO:0070207)
- pnuC (Nicotinamide riboside transporter PnuC): involved in, IDA PMID:25291599

identical protein binding (molecular function, GO:0042802)
- pnuC: enables, IPI with UniProtKB:D2ZZC1 PMID:25291599

membrane (cellular component, GO:0016020)
- pnuC: located in, IDA PMID:25291599

Organism: Neisseria mucosa ATCC 25996
